nephrosis
Drosophila melanogaster, Alliance of Genome Resources disease annotations

A proteinuria that is characterized by the leaking of blood protein into the urine, swelling or edema, and degenerative lesions without inflammation.

Identifier: DOID:2527
Synonyms: nephroses
Parent terms: is a proteinuria
Child terms with annotated genes: hypoparathyroidism-deafness-renal disease syndrome (1); Galloway-Mowat syndrome (7); lipoid nephrosis (2); nephrotic syndrome (107)
Evidence codes: IEA electronic annotation

Associated genes (45):
- Acer (Angiotensin-converting enzyme-related): implicated via orthology, IEA based on Ace (Rno)
- Ance (Angiotensin converting enzyme): implicated via orthology, IEA based on Ace (Rno)
- Arp2 (Actin-related protein 2): marker via orthology, IEA based on Actr2 (Rno)
- Cat (Catalase): marker via orthology, IEA based on CAT (Hsa)
- CatB (Catalase B): marker via orthology, IEA based on CAT (Hsa)
- CG10104 (uncharacterized protein): marker via orthology, IEA based on Ren (Rno)
- CG17134 (uncharacterized protein): marker via orthology, IEA based on Ren (Rno)
- CG5863 (uncharacterized protein): marker via orthology, IEA based on Ren (Rno)
- Cortactin (cortactin): marker via orthology, IEA based on Cttn (Rno)
- Cyp12a4 (Cytochrome P450 12a4): implicated via orthology, IEA based on Cyp27b1 (Rno)
- Cyp12a5 (Cytochrome P450 12a5): implicated via orthology, IEA based on Cyp27b1 (Rno)
- Cyp12b2 (Cytochrome P450 12b2): implicated via orthology, IEA based on Cyp27b1 (Rno)
- Cyp12c1 (Cytochrome P450 12c1): implicated via orthology, IEA based on Cyp27b1 (Rno)
- Cyp12d1-d (Cytochrome P450 12d1 distal): implicated via orthology, IEA based on Cyp27b1 (Rno)
- Cyp12d1-p (Cytochrome P450 12d1 proximal): implicated via orthology, IEA based on Cyp27b1 (Rno)
- Cyp12e1 (Cytochrome P450 12e1): implicated via orthology, IEA based on Cyp27b1 (Rno)
- Cyp301a1 (Cytochrome P450 301a1): implicated via orthology, IEA based on Cyp27b1 (Rno)
- Cyp49a1 (Cytochrome P450 49a1): implicated via orthology, IEA based on Cyp27b1 (Rno)
- Gpxl (Glutathione peroxidase-like): marker via orthology, IEA based on GPX1 (Hsa)
- grn (grain): implicated via orthology, IEA based on GATA3 (Hsa)
- hbs (hibris): marker via orthology, IEA based on Nphs1 (Rno)
- IRSp53 (Insulin receptor substrate 53 kDa): marker via orthology, IEA based on Baiap2 (Rno)
- mgl (Megalin): marker via orthology, IEA based on Lrp2 (Rno)
- nec (necrotic): marker via orthology, IEA based on Agt (Rno)
- Pak (p21-activated kinase): marker via orthology, IEA based on Pak2 (Rno)
- ry (rosy): marker via orthology, IEA based on Xdh (Rno)
- sad (shadow): implicated via orthology, IEA based on Cyp27b1 (Rno)
- Snmp1 (Sensory neuron membrane protein 1): marker via orthology, IEA based on Cd36 (Rno)
- Snmp2 (Sensory neuron membrane protein 2): marker via orthology, IEA based on Cd36 (Rno)
- sns (sticks and stones): marker via orthology, IEA based on Nphs1 (Rno)
- Spn27A (Serpin 27A): marker via orthology, IEA based on Agt (Rno)
- Spn28B (Serpin 28B): marker via orthology, IEA based on Agt (Rno)
- Spn28Da (Serpin 28Da): marker via orthology, IEA based on Agt (Rno)
- Spn28F (Serpin 28F): marker via orthology, IEA based on Agt (Rno)
- Spn31A (Serpin 31A): marker via orthology, IEA based on Agt (Rno)
- Spn38F (Serpin 38F): marker via orthology, IEA based on Agt (Rno)
- Spn42Dc (Serpin 42Dc): marker via orthology, IEA based on Agt (Rno)
- Spn42Dd (Serpin 42Dd): marker via orthology, IEA based on Agt (Rno)
- Spn43Aa (Serpin 43Aa): marker via orthology, IEA based on Agt (Rno)
- Spn47C (Serpin 47C): marker via orthology, IEA based on Agt (Rno)
- Spn53F (Serpin 53F): marker via orthology, IEA based on Agt (Rno)
- Spn55B (Serpin 55B): marker via orthology, IEA based on Agt (Rno)
- Spn88Ea (Serpin 88Ea): marker via orthology, IEA based on Agt (Rno)
- Spn88Eb (Serpin 88Eb): marker via orthology, IEA based on Agt (Rno)
- SREBP (Sterol regulatory element binding protein): marker via orthology, IEA based on Srebf2 (Rno)

Further genes annotated to more specific terms (94):
Tbc1d8-9, Coq2, CG42673, Gtpx, Nach, ppk22, CG3108, Ddc, by, Nup93-1, tsr, ppk, CG33253, Nepl19, CG18095, Mcr, mdy, LanA, Nup93-2, rst, Nepl15, CG8112, CG8562, CG8560, Dap160,
CG18417, Tcs3, Coq6, Tcs1, Sply, Sod2, Nup205, Nup133, Kank, CtsL1, RhoGDI, Irk3, cact, CG4408, Mad, Nepl21, Dgkepsilon, Ctns, ppk12, qua, CG8539, CG13950, ppk28, LpR2, CG34448,
Gapvd1, CtsL4, Nepl7, Apoltp, AnxB9, cindr, amd, Gel, srl, CG32379, conv, ppk16, CG8563, CG42346, CG4017, Spn28Db, CG42540, mino, CG42264, Acat1, Marcal1, Stat92E, wuho, DAAM, Nep3,
kug, Magi, cDIP, Nup75, Tcs5, CG17633, atk, Nup160, LpR1, ppk8, kirre, Nepl12, CG2915, Coq8, Tcs6, Mpv17, Nup107, Nos, Gcn5
